Kinase: TAOK3 (TAO kinase 3)
Species: Homo sapiens
Database: KEA3, STRING library
Content: functional partners from STRING

Associated proteins (497):
HDX, CCT5, HSP90AA1, STS, MPG, NANOS1, NAE1, CABS1, DDX41, NELFE, PHF12, EXOSC4, FRMD6, EGFR, NSD3, ASCC1, STK4, HRC, CFL1, TCF20, CYCS, SLC35E4, WSB2, PPARA, UBN1,
GAK, SLC2A1, CKMT1B, SIK3, PI4K2B, KPNB1, FAT2, FAM91A1, CDC7, PPP2R5E, ECHDC3, CLCN5, SRC, FOLH1, ERVW-1, WDTC1, DIDO1, KCNF1, KCNH5, VWA1, HECW2, GAS7, GCN1, NUCLEOLIN, CHPT1,
BRINP1, ADRA2C, SIN3A, OR2A5, PAIP2B, LRRK1, CDK12, TRAF6, HTR7, SIK2, ITPKC, FAT3, RUSF1, LHX5, LNP1, VRK3, STK3, BAZ1B, CCL26, NCKAP5, MARK1, FER1L6, GRIK5, DERA, TNKS2,
DPF2, NHSL2, EPC2, BLVRB, RPS13, RO60, DMXL1, RAD51, RDX, ASPHD1, EPC1, WWTR1, S100A14, ASPH, KLHDC10, ADRB3, CDK13, NSMAF, ARID3A, PDC, RCL1, KCNS1, TCF15, FRMD1, LSM14B,
FNTB, PPP1R12A, NCAPD3, TLR3, APPBP2, HNF4A, FRMD4B, BTG3, UHMK1, PRDM10, PAK1IP1, CLEC16A, APP, F10, VPS51, SELE, POLA1, INO80D, MOK, CRIM1, MAN1A1, SPTSSA, ZSCAN20, WWP1, OPRM1,
TMOD1, TNFRSF10A, SUZ12, TAOK1, TMEM108, RFC5, NCR3, TENT4A, EGF, DEK, SGPP1, KCTD10, SEZ6L2, RNF4, VSIG10, CTR9, JUN, DUSP5, EPS8, ERI3, DBI, DLG4, SENP3, MSH6, ASPM,
FYN, CRIPT, ADRB2, MAP2K3, VRK2, TESC, FAAH, CDR1, WDFY2, PIM3, DCAF15, DNM1, SBF2, DENND11, MSL1, CHMP1A, NIPSNAP3B, UBR5, KCNG1, PRKAR1B, NEDD4L, ING2, SECISBP2, NANOS2, EPN1,
BAZ2B, SLK, MIB2, SGO1, TMEM117, GAPDH, RGPD2, MAGI1, GRB2, SCP2, IL2, MAGI3, EPHA10, CELF1, FAT1, PTEN, YAP1, LGALS4, EXO1, GRIK4, CD2, KCNK1, ERN1, SLC37A4, CDIPT,
EIF6, WAS, ZNF652, ADRA1D, UBE3B, UBN2, SOS1, ING3, MARK2, CDH10, ADRA2A, RPS6KA5, HM13, NUP153, OPRD1, EIF4G1, ADRA1A, LSM14A, FCGRT, PIF1, CKMT2, APEH, PC, RETN, CBX2,
ADRA1B, ATP6V1A, STK10, XPO1, GRAP2, NF2, ANKRD27, SYT1, MYT1L, VEGFA, S100A16, RANBP2, SOCS1, WASL, SFMBT1, GIGYF2, SLC41A1, BICDL1, MOB1A, EP300, STRN, SOX2, ATM, WWC3, FBXL4,
FBXW7, SLC33A1, SUDS3, TWIST1, BDP1, DUSP1, RNASE1, A1BG-AS1, CDC42, CHD4, PHF20, PPP3CC, CELF2, UGCG, CDR2, AK2, SMURF2, C1orf122, BAG3, MAP2K6, SIK1, NSD1, MBP, SLC18B1, MBNL1,
MGAM, CDH1, TP53, HIRIP3, FAM114A1, ANXA5, EDARADD, INS, BRPF1, NIPSNAP3A, NTS, FRMD4A, CKMT1A, TAMALIN, LRRFIP2, MYT1, DUSP10, FMR1, LATS1, USP1, PIM1, SNAP91, MAGIX, MTOR, MOB2,
DCHS2, ST18, VWA2, NANOS3, NEDD4, NME2, TNN, FLNB, MYLK, NCAM1, TRPM7, NME1-NME2, DDX6, STMN1, NCAM2, AR, GFRA2, MASTL, DGKK, PCDH8, RBM25, MBNL2, ARID5A, TRIP12, EGLN2,
AKT1, OR2A14, INO80E, MANEA, MAP3K19, TFRC, SBF1, PTPRE, XRN1, GOT2, GIGYF1, UBXN7, RHOA, STRN4, PTPRR, WWC2, ARCN1, THG1L, HUS1B, SCN10A, ADRB1, CEPT1, PAIP2, U2AF2, APBB2,
PTPN5, CACNA1D, SUFU, RBM10, CA2, OCEL1, USP6NL, ITPKB, TNKS, LATS2, RHOD, TRIB2, SRPK1, USP33, S100B, CIB3, ITPR3, HPGDS, KCTD13, RRM1, IGF2R, ZNF280D, VAMP2, IGF1, NANS,
TXN, DEGS1, NGEF, TPR, PCDH7, IGF2, ITPKA, HRAS, AAK1, SPTLC3, SCHIP1, H3-7, EZR, MAN1A2, FURIN, PARD3, STRN3, RASA2, ABI1, MAGI2, MAPT, PIWIL4, MB, DIABLO, PPP3R1,
BRD1, PLEKHA5, KDSR, DNAJC6, APIP, ELF3, MAPK8, RTTN, FABP1, RBM8A, DEGS2, RPS6KA4, LRRK2, MDM2, PPM1G, PARD3B, VTA1, HECW1, TNNT1, UBD, SLC25A24, ITCH, WWC1, SLC30A5, ERBIN,
LRRTM1, TAOK2, ARL6IP5, ATPSCKMT, POLR3D, DECR1, SARAF, PLEKHA2, EEF1E1, TNIK, ZBTB47, ALB, MSN, CAMK2N1, HAS1, MARK3, BIRC6, TNRC6C, PLEK, COQ8A, SPTLC1, DAZAP1, WWP2, SUMO2, MYO3A,
BPTF, MAP4K5, NINJ1, ITIH4, CORO7, TIE1, KCNMA1, SPTLC2, FGF21, SNRPA, F2, GOLPH3, APBB1, SRPK2, DHFR, KDR, PUF60, SGPP2, SPPL3, WASHC4, CREBBP, TMBIM6, RBP7, SMURF1, TRAF2,
ADRA2B, TLCD3B, PAGR1, PLEKHA7, TACSTD2, B4GALT7, CREB1, ADORA1, CFTR, FN1, NSD2, CASP3, ATRX, ALG11, MYC, BCL2L1, IKZF3, ANKH, WDR64, ESR1, SNAP47, DDIT3
